# Prodromal Alzheimer'S Disease

Organism: Homo sapiens
Source: Harmonizome dataset DisGeNET Gene-Disease Associations
Set type: disease
Association: gene-disease associations curated from genetic association studies
Measurement: genetic association by data aggregation from genome-wide association and other genetic association studies

Genes (12):
- CRP (C-reactive protein)
- MME (membrane metalloendopeptidase)
- CHI3L1 (chitinase 3 like 1)
- GSAP (gamma-secretase activating protein)
- BCHE (butyrylcholinesterase)
- BDNF (brain derived neurotrophic factor)
- CTNNBL1 (catenin beta like 1)
- MCIDAS (multiciliate differentiation and DNA synthesis associated cell cycle protein)
- BACE1 (beta-secretase 1)
- CALCR (calcitonin receptor)
- SNAP25 (synaptosome associated protein 25)
- APOE (apolipoprotein E)

Link: https://www.disgenet.org/browser/0/1/0/C3805054
